# regulation of plasma membrane repair

Organism: Homo sapiens
Source: Gene Ontology annotations
Aspect: biological process
Evidence codes: IMP mutant phenotype

Any process that modulates the frequency, rate or extent of plasma membrane repair.

Genes annotated directly (3):
- MYH9 (myosin heavy chain 9): involved in, IMP PMID:2732579
- RAB3A (RAB3A, member RAS oncogene family): involved in, IMP PMID:2732579
- SYTL4 (synaptotagmin like 4): involved in, IMP PMID:2732579

Further genes annotated to more specific terms (3):
AHNAK ANXA2 S100A10

Identifier: GO:1905684
Parent terms: is a regulation of plasma membrane organization
Regulates: regulates plasma membrane repair
Child terms with annotated genes: positive regulation of plasma membrane repair (3)
